Organism: Homo sapiens
Source: Harmonizome dataset HuGE Navigator Gene-Phenotype Associations
Set type: phenotype
Association: gene-phenotype associations by automated GWAS curation
Measurement: genetic association by text-mining

Genes (319):
ABCB1, ABCG2, ABL1, ADAM33, AHR, AICDA, AKT1, AKT2, ALAD, ALDH3A1, ALK, ALOX5, APEX1, APOE, AQP1, AR, ARCN1, ARFRP1, ATM, ATP12A, ATP2B1, ATP2C2, ATRX, AURKA, AURKB,
BCHE, BCL2, BCORL1, BICRA, BRAF, BRCA1, BRCA2, BRIP1, BTBD2, C1QA, CACNA1A, CACNA1C, CACNA1H, CACNA2D3, CASP14, CASP8, CAT, CBS, CCDC26, CCND1, CCND2, CCNH, CCR5, CD2, CDK1,
CDK4, CDKN1A, CDKN2A, CDKN2B, CDKN2B-AS1, CHAF1A, CHEK1, CHEK2, CHI3L1, CHRNA3, CHRNA9, CLPTM1L, COMT, CRADD, CYP1A1, CYP1B1, CYP2E1, CYP3A5, D2HGDH, DCLRE1C, DMBT1, EGF, EGFR, EME1, EPHX1,
ERBB2, ERBB3, ERBB4, ERCC1, ERCC2, ERCC4, ERCC5, ERCC6, EXO1, F13A1, FAS, FASLG, FCER1A, FEN1, FGFR1, FGFR3, FLT3, FMO1, FMO3, GEN1, GNAQ, GNAS, GPX1, GRIK4, GRIN2B,
GRM1, GSTM1, GSTM3, GSTP1, GSTT1, H2AX, H3-3A, HARS1, HIF1A, HLA-A, HLA-B, HLA-C, HLA-DQB1, HLA-DRB1, HLA-DRB3, HMGA2, HNF1A, HRAS, ICAM1, IDH1, IDH2, IFNAR1, IFNAR2, IFNG, IFNGR1,
IGF1, IGF1R, IGF2, IGF2R, IGFBP3, IKZF3, IL10, IL12A, IL12B, IL13, IL1A, IL1B, IL22, IL22RA2, IL27, IL4, IL4R, IL5RA, IL6, IL7, INHBC, IRGM, ITGAL, ITGB3, ITPR3,
JAK2, KCNA4, KCNB2, KCND2, KCNG3, KCNH1, KCNH5, KCNJ15, KCNK1, KDR, KIT, KRAS, L2HGDH, LIG1, LIG4, LOX, LPO, LRIG2, LRIG3, LRPPRC, LRRC4B, MAP3K7, MBL2, MDM2, MET,
MGMT, MIR146A, MIR149, MLH1, MMP1, MMP2, MMP3, MMP7, MMP9, MPO, MRE11, MSH2, MSH6, MT-TS1, MTHFR, MTOR, MTR, MTRR, MUS81, MUTYH, MYB, MYBL1, NAT2, NBN, NCF2,
NCF4, NEIL1, NEIL2, NEIL3, NF1, NMUR1, NOS1, NOS2, NOS3, NQO1, NR4A2, NRAS, NTRK2, OGG1, ORMDL3, PARP1, PCNA, PDGFRA, PHLDB1, PIK3C2G, PIK3CA, PKD1L2, POLB, POMT1, PON1,
PPP3CA, PRDM14, PRKCA, PRKDC, PRMT8, PTEN, PTGS2, PTK2, PTK2B, PTPN11, RAC1, RAC2, RAD23B, RAD50, RAD51, RAD51B, RAD51L3-RFFL, RAD52, RAD54B, RAD54L, RAF1, RAG1, RB1, RBBP6, RECQL4,
REN, RET, RFC1, RPA3, RPA4, RTEL1, RTEL1-TNFRSF6B, RYR2, RYR3, SCN1B, SCN3A, SCN3B, SCN5A, SCN9A, SDHB, SEM1, SETD2, SLC11A1, SLC12A5, SLC1A2, SLC2A4RG, SLC5A7, SLC7A7, SLC8A1, SLC9A1,
SLC9A2, SLC9A4, SMAD3, SMAD6, SMARCA2, SMARCA4, SOD1, SOD2, SOD3, SOX5, SPOP, SSBP2, STAT1, STAT4, STAT6, STIM2, SULT1A1, SYK, TCN2, TERT, TLR4, TP53, TPMT, TRPM5, TRPV5,
TSC1, TSC2, TXN, UGT1A1, VDR, VEGFA, WWOX, XDH, XPC, XRCC1, XRCC2, XRCC3, XRCC4, XRCC5, XRCC6, ZBTB46, ZGPAT, ZNF350, ZPBP2

Gene list: Brain Neoplasms
